Transferrin endocytosis and recycling
Rattus norvegicus, Reactome, Enrichment Map gene sets

Identifier: R-RNO-917977.1
Note: members projected from human orthologs

Genes (30):
- Atp6v0e2 (ATPase, H+ transporting V0 subunit e2)
- Atp6v1a (ATPase H+ transporting V1 subunit A)
- Atp6v1c1 (ATPase H+ transporting V1 subunit C1)
- Atp6v1d (ATPase H+ transporting V1 subunit D)
- Atp6v0a4 (ATPase H+ transporting V0 subunit a4)
- Atp6v1e1 (ATPase H+ transporting V1 subunit E1)
- Atp6v0a1 (ATPase H+ transporting V0 subunit a1)
- Atp6v0b (ATPase H+ transporting V0 subunit B)
- Hfe (homeostatic iron regulator)
- Atp6v1c2 (ATPase H+ transporting V1 subunit C2)
- Atp6v1h (ATPase H+ transporting V1 subunit H)
- Atp6v1b2 (ATPase H+ transporting V1 subunit B2)
- Atp6v1b1 (ATPase H+ transporting V1 subunit B1)
- Atp6v0c (ATPase H+ transporting V0 subunit C)
- Tf (transferrin)
- Atp6v1g3 (ATPase H+ transporting V1 subunit G3)
- Atp6v1g1 (ATPase H+ transporting V1 subunit G1)
- Atp6ap1 (ATPase H+ transporting accessory protein 1)
- Steap4 (STEAP4 metalloreductase)
- Atp6v1g2 (ATPase H+ transporting V1 subunit G2)
- Atp6v0d1 (ATPase H+ transporting V0 subunit D1)
- Tfrc (transferrin receptor)
- Tfr2 (transferrin receptor 2)
- Atp6v1e2 (ATPase H+ transporting V1 subunit E2)
- Tcirg1 (T-cell immune regulator 1, ATPase H+ transporting V0 subunit A3)
- Atp6v0d2 (ATPase H+ transporting V0 subunit D2)
- Atp6v1f (ATPase H+ transporting V1 subunit F)
- Mcoln1 (mucolipin TRP cation channel 1)
- Steap3 (STEAP3 metalloreductase)
- Atp6v0e1 (ATPase H+ transporting V0 subunit e1)
